Transcription factor: onecut
Species: Drosophila melanogaster
Database: TFLink, small- and large-scale evidence

Targets (2):
- Or19a (Odorant receptor 19a)
- Or7a (Odorant receptor 7a)
